Gene set: VWA8-AS1
Species: Homo sapiens
Database: Enrichr library lncHUB lncRNA Co-Expression
Set type: genes whose expression correlates most with the named gene across public RNA-seq samples
Resource: https://amp.pharm.mssm.edu/lnchub/

Genes (100):
- TRIM16L (tripartite motif containing 16 like (pseudogene))
- SAXO2 (stabilizer of axonemal microtubules 2)
- PCYT1A (phosphate cytidylyltransferase 1A, choline)
- PGD (phosphogluconate dehydrogenase)
- PKP1 (plakophilin 1)
- PRSS54 (serine protease 54)
- DNAI2 (dynein axonemal intermediate chain 2)
- PSMD2 (proteasome 26S subunit ubiquitin receptor, non-ATPase 2)
- MAGEF1 (MAGE family member F1)
- SRXN1 (sulfiredoxin 1)
- DNAI1 (dynein axonemal intermediate chain 1)
- CFAP263 (cilia and flagella associated protein 263)
- LDLRAD1 (low density lipoprotein receptor class A domain containing 1)
- PIGX (phosphatidylinositol glycan anchor biosynthesis class X)
- FAM216B (family with sequence similarity 216 member B)
- FBXO15 (F-box protein 15)
- CCDC190 (coiled-coil domain containing 190)
- C11orf16 (chromosome 11 open reading frame 16)
- STOML3 (stomatin like 3)
- CFAP251 (cilia and flagella associated protein 251)
- GAS2L2 (growth arrest specific 2 like 2)
- C11orf97 (chromosome 11 open reading frame 97)
- MARK1 (microtubule affinity regulating kinase 1)
- TEKT1 (tektin 1)
- PARL (presenilin associated rhomboid like)
- HOATZ (HOATZ cilia and flagella associated protein)
- DNAH9 (dynein axonemal heavy chain 9)
- LRRC4 (leucine rich repeat containing 4)
- WDR38 (WD repeat domain 38)
- ATXN10 (ataxin 10)
- AKR1C1 (aldo-keto reductase family 1 member C1)
- ZNF639 (zinc finger protein 639)
- VWA3B (von Willebrand factor A domain containing 3B)
- ALG1L1P (ALG1 like 1, pseudogene)
- SPAST (spastin)
- BTG4 (BTG anti-proliferation factor 4)
- WNT7B (Wnt family member 7B)
- CATSPERD (catsper channel auxiliary subunit delta)
- ENTPD3 (ectonucleoside triphosphate diphosphohydrolase 3)
- MAP3K19 (mitogen-activated protein kinase kinase kinase 19)
- CIBAR2 (CBY1 interacting BAR domain containing 2)
- GCLM (glutamate-cysteine ligase modifier subunit)
- CLXN (calaxin)
- ADAD2 (adenosine deaminase domain containing 2)
- CIMIP1 (ciliary microtubule inner protein 1)
- ATP1B3 (ATPase Na+/K+ transporting subunit beta 3)
- AKR1C3 (aldo-keto reductase family 1 member C3)
- TP63 (tumor protein p63)
- HAS3 (hyaluronan synthase 3)
- DRC1 (dynein regulatory complex subunit 1)
- NDUFB5 (NADH:ubiquinone oxidoreductase subunit B5)
- ERICH3 (glutamate rich 3)
- CD9 (CD9 molecule)
- CFAP52 (cilia and flagella associated protein 52)
- DYNLRB2 (dynein light chain roadblock-type 2)
- PDCD10 (programmed cell death 10)
- ADH7 (alcohol dehydrogenase 7 (class IV), mu or sigma polypeptide)
- ABCA13 (ATP binding cassette subfamily A member 13)
- ENKUR (enkurin, TRPC channel interacting protein)
- DNAH3 (dynein axonemal heavy chain 3)
- NECTIN1 (nectin cell adhesion molecule 1)
- TMEM14A (transmembrane protein 14A)
- CAPNS2 (calpain small subunit 2)
- ARTN (artemin)
- RNF7 (ring finger protein 7)
- AK7 (adenylate kinase 7)
- TMEM212 (transmembrane protein 212)
- CYP4F11 (cytochrome P450 family 4 subfamily F member 11)
- RSPH4A (radial spoke head component 4A)
- ALDH3A1 (aldehyde dehydrogenase 3 family member A1)
- CFAP299 (cilia and flagella associated protein 299)
- ANKUB1 (ankyrin repeat and ubiquitin domain containing 1)
- TMEM17 (transmembrane protein 17)
- PFN2 (profilin 2)
- ANKRD66 (ankyrin repeat domain 66)
- C1orf87 (chromosome 1 open reading frame 87)
- ABCC5 (ATP binding cassette subfamily C member 5)
- DYNLT2B (dynein light chain Tctex-type 2B)
- XXYLT1 (xyloside xylosyltransferase 1)
- GJB7 (gap junction protein beta 7)
- ADAM23 (ADAM metallopeptidase domain 23)
- USH1G (USH1 protein network component sans)
- CFAP206 (cilia and flagella associated protein 206)
- CFAP65 (cilia and flagella associated protein 65)
- CFAP53 (cilia and flagella associated protein 53)
- TOGARAM2 (TOG array regulator of axonemal microtubules 2)
- CFAP43 (cilia and flagella associated protein 43)
- SNTN (sentan, cilia apical structure protein)
- GPC1 (glypican 1)
- NFE2L2 (NFE2 like bZIP transcription factor 2)
- APOBEC4 (apolipoprotein B mRNA editing enzyme catalytic polypeptide like 4)
- CEP19 (centrosomal protein 19)
- SDC1 (syndecan 1)
- GPR87 (G protein-coupled receptor 87)
- C6orf118 (chromosome 6 open reading frame 118)
- EFHB (EF-hand domain family member B)
- LRRC46 (leucine rich repeat containing 46)
- FBXO27 (F-box protein 27)
- GCLC (glutamate-cysteine ligase catalytic subunit)
- DNAAF6 (dynein axonemal assembly factor 6)
